# positive regulation of T cell activation via T cell receptor contact with antigen bound to MHC molecule on antigen presenting cell

Organism: Gallus gallus
Source: Gene Ontology annotations
Aspect: biological process
Evidence codes: IEA electronic annotation

Any process that activates or increases the frequency, rate or extent of T cell activation via T cell receptor contact with antigen bound to MHC molecule on antigen presenting cell.

Genes annotated directly (1):
- CD81 (CD81 molecule): involved in, IEA

Identifier: GO:2001190
Synonyms: positive regulation of T lymphocyte activation via T cell receptor contact with antigen bound to MHC molecule on antigen presenting cell; positive regulation of T-cell activation via T cell receptor contact with antigen bound to MHC molecule on antigen presenting cell; positive regulation of T-lymphocyte activation via T cell receptor contact with antigen bound to MHC molecule on antigen presenting cell
Parent terms: is a positive regulation of immune effector process; is a positive regulation of immune response; is a positive regulation of T cell activation; is a regulation of T cell activation via T cell receptor contact with antigen bound to MHC molecule on antigen presenting cell
Regulates: positively regulates T cell activation via T cell receptor contact with antigen bound to MHC molecule on antigen presenting cell
